# caudal hematopoietic tissue

Organism: Danio rerio
Source: ZFIN single-gene phenotypes, by affected structure or process
Aspect: zebrafish anatomy

Tissue that lies between the caudal artery and the caudal vein plexus where definitive hematopoiesis occurs after  48hpf and before the hematopoietic progenitors migrate to the thymus and kidney.

Genes whose perturbation gives this phenotype (79):
- ada2b (adenosine deaminase 2b): (decreased amount) la2Tg/la2Tg + CRISPR1-ada2b + CRISPR2-ada2b ZDB-PUB-240523-11; (neutrophil decreased amount) la2Tg/la2Tg + CRISPR1-ada2b + CRISPR2-ada2b ZDB-PUB-240523-11; (neutrophil decreased amount) ump5Tg/ump5Tg + CRISPR1-ada2b + CRISPR2-ada2b ZDB-PUB-240523-11; 2 more
- ak2 (adenylate kinase 2): (decreased amount) ak2<hg14/hg14> ZDB-PUB-191116-6
- apoc2 (apolipoprotein C2): (hematopoietic multipotent progenitor cell decreased amount) apoc2<sd38/sd38> (AB) ZDB-PUB-180405-10; (erythroblast decreased amount) apoc2<sd38/sd38> (AB) ZDB-PUB-180405-10; (hematopoietic multipotent progenitor cell decreased amount) apoc2<sd38/sd38>; la2Tg ZDB-PUB-180405-10
- arl4aa (ARF like GTPase 4Aa): (decreased distribution) WT + TALEN3-arl4aa ZDB-PUB-200403-200; (decreased distribution) WT + TALEN1-arl4aa + TALEN2-arl4aa ZDB-PUB-200403-200; (decreased distribution) WT + MO1-arl4aa ZDB-PUB-200403-200
- arpc1b (actin related protein 2/3 complex, subunit 1B): (thromboblast decreased amount) la2Tg + MO2-arpc1b ZDB-PUB-171113-6
- asxl1 (ASXL transcriptional regulator 1): (hematopoietic multipotent progenitor cell decreased amount) asxl1<zdf34/zdf34> ZDB-PUB-190509-2; (decreased amount) asxl1<zdf34/+> ZDB-PUB-190509-2; (decreased distribution) asxl1<sm19/sm19> (AB) ZDB-PUB-210124-2; 1 more
- atad5a (ATPase family AAA domain containing 5a): (cell population proliferation decreased occurrence) atad5a<kh33/kh33> ZDB-PUB-210815-5; (apoptotic process increased occurrence) atad5a<kh33/kh33> ZDB-PUB-210815-5; (hematopoietic stem cell decreased amount) atad5a<kh33/kh33> ZDB-PUB-210815-5
- atrx (ATRX chromatin remodeler): (decreased amount) atrx<zdf36/zdf36> (AB) ZDB-PUB-190411-8; (increased amount) atrx<zdf36/zdf36>; la781Tg ZDB-PUB-190411-8
- bcas2 (BCAS2 pre-mRNA processing factor): (has fewer parts of type hematopoietic multipotent progenitor cell) bcas2<hzu11/hzu11> (AB) ZDB-PUB-181130-2; (has fewer parts of type hematopoietic stem cell) bcas2<hzu11/hzu11> (AB) ZDB-PUB-181130-2; (decreased distribution) bcas2<hzu11/hzu11> (AB) ZDB-PUB-181130-2; 1 more
- bif1.1 (BMP-inhibitory-factor 1.1): (decreased amount) AB + MO1-bif1.1 ZDB-PUB-190308-4; (absent) AB + MO1-bif1.1 ZDB-PUB-190308-4; (cell death increased occurrence) sd2Tg + MO1-bif1.1 ZDB-PUB-190308-4
- caspa (caspase a): (hematopoietic multipotent progenitor cell decreased amount) caspa<hdb12/hdb12>; la2Tg ZDB-PUB-200819-14
- cbl (Cbl proto-oncogene): (nucleate erythrocyte increased amount) cbl<rj32/rj32> (TU) ZDB-PUB-150625-8; (increased amount) cbl<rj32/rj32> (TU) ZDB-PUB-150625-8; (myeloid cell increased amount) cbl<rj32/rj32> (TU) ZDB-PUB-150625-8; 3 more
- ccl25b (C-C motif chemokine ligand 25b): (hematopoietic stem cell proliferation decreased occurrence) ioz1Tg; s896Tg + MO1-ccl25b ZDB-PUB-170815-11; (hematopoietic stem cell proliferation decreased occurrence) TU + MO2-ccl25b ZDB-PUB-170815-11
- ccn2a (cellular communication network factor 2a): (increased amount) TU + MO3-ccn2a ZDB-PUB-190507-6; (increased distribution) ioz1Tg; pku6Tg + MO3-ccn2a ZDB-PUB-190507-6; (increased amount) ioz1Tg; pku6Tg + MO3-ccn2a ZDB-PUB-190507-6; 1 more
- chd7 (chromodomain helicase DNA binding protein 7): (macrophage increased amount) AB + MO2-chd7 ZDB-PUB-180122-2; (neutrophil increased amount) nz50Tg + MO2-chd7 ZDB-PUB-180122-2; (increased amount) AB + MO2-chd7 ZDB-PUB-180122-2; 8 more
- clasp2 (cytoplasmic linker associated protein 2): (hematopoietic multipotent progenitor cell decreased amount) clasp2<hu902/hu902>; is5Tg; la2Tg (AB/TL) ZDB-PUB-220616-8; (hematopoietic multipotent progenitor cell decreased amount) clasp2<hu901/hu901>; is5Tg; la2Tg (AB/TL) ZDB-PUB-220616-8; (hematopoietic multipotent progenitor cell decreased amount) AB/TL + MO1-clasp2 ZDB-PUB-220616-8
- csf1a (colony stimulating factor 1a (macrophage)): (decreased amount) csf1a<t33ui/t33ui> ZDB-PUB-220104-25
- csf1ra (colony stimulating factor 1 receptor, a): (decreased amount) csf1ra<t36ui/t36ui> ZDB-PUB-220104-25
- csf1rb (colony stimulating factor 1 receptor, b): (blood cell decreased amount) csf1rb<hkz50/hkz50> ZDB-PUB-220726-30; (macrophage decreased amount) csf1rb<re01/re01>; gl22Tg; s898Tg; sd5Tg ZDB-PUB-201212-14; (macrophage increased amount) csf1rb<re01/re01> ZDB-PUB-220104-25; 1 more
- ddb1 (damage specific DNA binding protein 1): (cell population proliferation decreased occurrence) ddb1<kh43/kh43> ZDB-PUB-210815-5; (hematopoietic stem cell decreased amount) ddb1<kh43/kh43> ZDB-PUB-210815-5
- dhx15 (DEAH-box helicase 15): (decreased amount) dhx15<zf3775/zf3775> (AB) ZDB-PUB-210603-48; (myeloid cell decreased amount) dhx15<zf3775/zf3775> (AB) ZDB-PUB-210603-48; (neutrophil decreased amount) dhx15<zf3775/zf3775> (AB) ZDB-PUB-210603-48
- dnmt1 (DNA methyltransferase 1): (decreased distribution) dnmt1<rj794/rj794> (TU) ZDB-PUB-150418-1
- ezh1 (enhancer of zeste 1 polycomb repressive complex 2 subunit): (hematopoietic multipotent progenitor cell increased amount) la2Tg/la2Tg + MO1-ezh1 ZDB-PUB-210622-27
- flt3 (fms related receptor tyrosine kinase 3): (decreased amount) TU + MO1-flt3 ZDB-PUB-150625-8
- fsd1 (fibronectin type III and SPRY domain containing 1): (decreased amount) AB + MO1-fsd1 ZDB-PUB-190425-9; (decreased distribution) AB + MO1-fsd1 ZDB-PUB-190425-9; (decreased amount) fsd1<ioz104/ioz104> ZDB-PUB-190425-9; 1 more
- gata1a (GATA binding protein 1a): (increased amount) TL + MO1-gata1a ZDB-PUB-161025-28
- gata2a (GATA binding protein 2a): (granulocyte decreased amount) gata2a<um27/um27> ZDB-PUB-211001-5
- gata2b (GATA binding protein 2b): (granulocyte decreased amount) gata2b<u5008/+> ZDB-PUB-211001-5
- gja5b (gap junction protein, alpha 5b): (hematopoietic multipotent progenitor cell decreased amount) gja5b<t1/t1> ZDB-PUB-210728-14
- gp9 (glycoprotein IX platelet): (thrombocyte decreased amount) gp9<sm17/sm17>; la2Tg ZDB-PUB-210820-1; (cell population proliferation decreased process quality) gp9<sm17/sm17>; la2Tg ZDB-PUB-210820-1
- ifi30a (IFI30 lysosomal thiol reductase a): (hematopoietic multipotent progenitor cell decreased amount) AB + MO1-ifi30a ZDB-PUB-210728-14; (hematopoietic multipotent progenitor cell decreased amount) ifi30a<sa19758/sa19758> ZDB-PUB-210728-14
- ikzf1 (IKAROS family zinc finger 1 (Ikaros)): (decreased amount) ikzf1<zf3330/zf3330> ZDB-PUB-190913-5
- il1b (interleukin 1, beta): (hematopoietic multipotent progenitor cell decreased amount) la2Tg + MO1-il1b ZDB-PUB-200819-14
- irf2bp2b (interferon regulatory factor 2 binding protein 2b): (macrophage increased amount) irf2bp2b<zf3145/zf3145>; gl22Tg ZDB-PUB-190528-1; (neutrophil decreased amount) irf2bp2b<zf3145/zf3145>; rj30Tg ZDB-PUB-190528-1
- irf8 (interferon regulatory factor 8): (macrophage decreased amount) irf8<hkz26/hkz26>; hkz015tTg/hkz015tTg ZDB-PUB-161215-22
- itga4 (integrin subunit alpha 4): (granulocyte decreased amount) itga4<cas005/cas005> ZDB-PUB-181127-18; (hematopoietic multipotent progenitor cell decreased amount) itga4<cas010/cas010>; cq52Tg ZDB-PUB-181127-18; (macrophage decreased amount) itga4<cas005/cas005> ZDB-PUB-181127-18; 2 more
- itgb2 (integrin subunit beta 2): (increased amount) TU + MO1-itgb2 ZDB-PUB-190507-6; (increased amount) itgb2<ioz105/ioz105> ZDB-PUB-190507-6; (increased amount) ioz1Tg; pku6Tg + MO1-itgb2 ZDB-PUB-190507-6; 2 more
- jam3b (junctional adhesion molecule 3b): (decreased amount) jam3b<sa37/sa37> ZDB-PUB-191220-3
- kdm1a (lysine demethylase 1a): (neutrophil increased amount) AB + MO4-kdm1a ZDB-PUB-210811-9
- kif2c (kinesin family member 2C): (apoptotic process increased occurrence) AB + MO1-kif2c ZDB-PUB-200502-3; (increased distribution) AB + MO1-kif2c ZDB-PUB-200502-3; (decreased distribution) AB + MO1-kif2c ZDB-PUB-200502-3
- klf6a (KLF transcription factor 6a): (hematopoietic stem cell proliferation decreased occurrence) klf6a<ioz102/ioz102> ZDB-PUB-170815-11; (hematopoietic multipotent progenitor cell decreased amount) la2Tg + MO1-klf6a ZDB-PUB-170815-11; (hematopoietic stem cell decreased amount) ioz1Tg; s896Tg + MO1-klf6a ZDB-PUB-170815-11; 2 more
- linc-tr: (decreased amount) AB + MO2-linc-tr ZDB-PUB-210807-2; (decreased amount) linc-tr<zf3578/zf3578> ZDB-PUB-210807-2; (neutrophil decreased amount) linc-tr<zf3578/zf3578>; i114Tg/i114Tg ZDB-PUB-210807-2
- lpla (lipoprotein lipase a): (hematopoietic multipotent progenitor cell decreased amount) lpla<sd51/sd51> (AB) ZDB-PUB-180405-10; (erythroblast decreased amount) lpla<sd51/sd51> (AB) ZDB-PUB-180405-10
- ltv1 (LTV1 ribosome biogenesis factor): (hematopoietic multipotent progenitor cell decreased amount) ltv1<swu54/swu54>; ioz1Tg (TU) ZDB-PUB-211026-10; (hematopoietic stem cell decreased amount) ltv1<swu54/swu54>; ioz1Tg (TU) ZDB-PUB-211026-10; (hematopoietic multipotent progenitor cell decreased amount) ltv1<swu54/swu54> (TU) ZDB-PUB-211026-10; 3 more
- mir142a (microRNA 142a): (hematopoietic multipotent progenitor cell decreased amount) mir142a<ioz13/ioz13> ZDB-PUB-170214-237
- myb (MYB proto-oncogene, transcription factor): (absent) myb<hkz3/hkz3> ZDB-PUB-190323-2
- nfe2l2a (nfe2 like bZIP transcription factor 2a): (increased amount) TL + MO1-nfe2l2a ZDB-PUB-161025-28
- nipblb (NIPBL cohesin loading factor b): (neutrophil decreased amount) AB + MO3-nipblb ZDB-PUB-190113-12; (increased amount) AB + MO3-nipblb ZDB-PUB-190113-12; (canonical Wnt signaling pathway increased occurrence) w25Tg + MO3-nipblb ZDB-PUB-190113-12; 3 more
- nol9 (nucleolar protein 9): (increased amount) nol9<sa1022/sa1022> ZDB-PUB-151202-3
- nucleolin (nucleolin multifunctional protein): (decreased distribution) ncl<ioz118/ioz118> ZDB-PUB-200807-11
- osmr (oncostatin M receptor): (decreased amount) cz3325Tg + MO1-osmr ZDB-PUB-250124-5; (absent) AB + MO1-osmr ZDB-PUB-180522-1
- pcna (proliferating cell nuclear antigen): (cell population proliferation decreased occurrence) pcna<kh29/kh29> ZDB-PUB-210815-5; (apoptotic process increased occurrence) pcna<kh29/kh29> ZDB-PUB-210815-5; (hematopoietic stem cell decreased amount) pcna<kh29/kh29> ZDB-PUB-210815-5
- prmt5 (protein arginine methyltransferase 5): (hematopoietic multipotent progenitor cell decreased amount) prmt5<zf3624/zf3624>; mu271Tg/mu271Tg; sd32Tg/sd32Tg ZDB-PUB-210622-52
- ptn (pleiotrophin): (hematopoietic stem cell decreased amount) la2Tg; s896Tg + MO1-ptn ZDB-PUB-220308-21
- ptpn6 (protein tyrosine phosphatase non-receptor type 6): (leukocyte increased distribution) ptpn6<hu12408/hu12408> (TL) ZDB-PUB-230117-7; (neutrophil decreased amount) ptpn6<hu12408/hu12408> (TL) ZDB-PUB-230117-7; (macrophage increased amount) ptpn6<hu12408/hu12408>; gl23Tg; i114Tg (TL) ZDB-PUB-230117-7; 3 more
- pycard (PYD and CARD domain containing): (hematopoietic multipotent progenitor cell decreased amount) pycard<zf2174/zf2174>; la2Tg ZDB-PUB-200819-14
- rab5c (RAB5C, member RAS oncogene family): (hematopoietic cell decreased distribution) la2Tg/+ + MO4-rab5c ZDB-PUB-200422-79
- rac2 (Rac family small GTPase 2): (pro-T cell increased amount) WT + MO1-rac2 + MO2-rac2 ZDB-PUB-200403-146; (leukocyte increased amount) WT + MO1-rac2 + MO2-rac2 ZDB-PUB-200403-146; (pro-T cell mislocalised) WT + MO1-rac2 + MO2-rac2 ZDB-PUB-200403-146; 1 more
- rps14 (ribosomal protein S14): (hematopoietic multipotent progenitor cell increased amount) rps14<zf3737/+> ZDB-PUB-210826-4; (granulocyte decreased amount) rps14<zf3737/+> ZDB-PUB-210826-4; (granulocyte decreased amount) rps14<zf3737/zf3737> ZDB-PUB-210826-4; 1 more
- runx1 (RUNX family transcription factor 1): (decreased amount) runx1<hg1/hg1>; ox1Tg; s896Tg ZDB-PUB-190810-3; (decreased amount) runx1<hg1/hg1> ZDB-PUB-221001-3; (decreased distribution) runx1<hg1/hg1> ZDB-PUB-221001-3; 1 more
- sart3 (spliceosome associated factor 3, U4/U6 recycling protein): (hematopoietic multipotent progenitor cell decreased distribution) sart3<szy4/szy4> ZDB-PUB-211007-2; (hematopoietic multipotent progenitor cell decreased distribution) sart3<sm471/sm471> ZDB-PUB-211007-2; (hematopoietic stem cell decreased distribution) sart3<sm471/sm471> ZDB-PUB-211007-2; 12 more
- shoc2 (SHOC2 leucine rich repeat scaffold protein): (has fewer parts of type neutrophil) shoc2<uky101/uky101> ZDB-PUB-181018-7; (has fewer parts of type neutrophil) WT + MO1-shoc2 ZDB-PUB-181018-7
- slc8a1a (solute carrier family 8 member 1a): (hematopoietic stem cell absent) slc8a1a<zf3602/zf3602> ZDB-PUB-200711-10; (absent) slc8a1a<zf3602/zf3602> ZDB-PUB-200711-10
- slco2b1 (solute carrier organic anion transporter family, member 2B1): (prostaglandin biosynthetic process decreased process quality) bw9Tg/bw9Tg + MO2-slco2b1 ZDB-PUB-220805-4; (prostaglandin E receptor activity decreased process quality) bw9Tg/bw9Tg + MO2-slco2b1 ZDB-PUB-220805-4
- smarca4a (SWI/SNF related BAF chromatin remodeling complex subunit ATPase 4a): (hematopoietic stem cell decreased amount) smarca4a<hzu13/hzu13>; zf289Tg ZDB-PUB-200802-8; (hematopoietic stem cell apoptotic) smarca4a<hzu13/hzu13>; zf289Tg ZDB-PUB-200802-8
- smarca5 (SNF2 related chromatin remodeling ATPase 5): (decreased distribution) smarca5<zko1049a/zko1049a>; zf3609Tg ZDB-PUB-200807-11
- smchd1 (structural maintenance of chromosomes flexible hinge domain containing 1): (decreased distribution) la2Tg; pku6Tg + MO3-smchd1 ZDB-PUB-190507-6; (decreased amount) ioz1Tg; pku6Tg + MO1-smchd1 ZDB-PUB-190507-6; (decreased distribution) ioz1Tg; pku6Tg + MO1-smchd1 ZDB-PUB-190507-6; 4 more
- spi2 (Spi-2 proto-oncogene): (decreased amount) spi2<hkz58/hkz58> ZDB-PUB-221001-3; (decreased distribution) spi2<hkz58/hkz58> ZDB-PUB-221001-3
- spint1a (serine peptidase inhibitor, Kunitz type 1 a): (neutrophil increased amount) spint1a<hi2217Tg/hi2217Tg>; nz50Tg/nz50Tg ZDB-PUB-211109-21
- tfec (transcription factor EC): (decreased amount) tfec<ug103/ug103> ZDB-PUB-180522-1
- tgfb1b (transforming growth factor, beta 1b): (decreased distribution) tgfb1b<zf2126/zf2126>; zf2128Tg ZDB-PUB-170624-8; (hematopoietic stem cell decreased amount) tgfb1b<zf2126/zf2126>; zf2072Tg; zf2128Tg ZDB-PUB-170624-8
- thpo (thrombopoietin): (thrombocyte decreased amount) thpo<szy6/szy6>; sm9Tg (AB) ZDB-PUB-220528-5; (thrombocyte decreased distribution) thpo<szy6/szy6>; sm9Tg (AB) ZDB-PUB-220528-5
- tnfa (tumor necrosis factor a (TNF superfamily, member 2)): (hematopoietic multipotent progenitor cell decreased amount) la2Tg; sd2Tg + MO4-tnfa ZDB-PUB-161220-10; (hematopoietic multipotent progenitor cell absent) la2Tg; sd2Tg + MO4-tnfa ZDB-PUB-161220-10
- tnfrsf1b (tumor necrosis factor receptor superfamily, member 1B): (hematopoietic multipotent progenitor cell absent) la2Tg; sd2Tg + MO2-tnfrsf1b ZDB-PUB-161220-10; (hematopoietic multipotent progenitor cell decreased amount) la2Tg; sd2Tg + MO2-tnfrsf1b ZDB-PUB-161220-10
- tpd52 (tumor protein D52): (hematopoietic stem cell decreased distribution) la2Tg + MO1-tpd52 (AB) ZDB-PUB-201120-77; (cell population proliferation decreased process quality) AB + MO1-tpd52 ZDB-PUB-201120-77; (hematopoietic stem cell decreased distribution) AB + MO1-tpd52 ZDB-PUB-201120-77
- trim35-28 (tripartite motif containing 35-28): (neutrophil aggregated) trim35-28<hkz12/hkz12> ZDB-PUB-200514-1
- urb2 (URB2 ribosome biogenesis homolog): (increased amount) urb2<cq42/cq42> ZDB-PUB-180223-60; (decreased amount) urb2<cq42/cq42> ZDB-PUB-180223-60
- vcam1b (vascular cell adhesion molecule 1b): (erythroid lineage cell decreased amount) vcam1b<cas011/cas011> ZDB-PUB-181127-18; (granulocyte decreased amount) vcam1b<cas011/cas011> ZDB-PUB-181127-18; (macrophage absent) vcam1b<cas011/cas011>; zn1Tg ZDB-PUB-181127-18; 2 more
- zrsr2 (zinc finger (CCCH type), RNA-binding motif and serine/arginine rich 2): (hematopoietic stem cell absent) zrsr2<hg129/hg129> (NHGRI-1) ZDB-PUB-220924-21

Identifier: ZFA:0005898
Parent terms: is a portion of tissue; part of hematopoietic system
